Set: er-nucleus signaling pathway
Species: Homo sapiens
Database: Harmonizome dataset GO Biological Process Annotations 2015
Description: Any series of molecular signals that conveys information from the endoplasmic reticulum to the nucleus, usually resulting in a change in transcriptional regulation. (Gene Ontology, GO_0006984)
Link: http://amigo.geneontology.org/amigo/term/GO:0006984
Set type: biological process

Genes (100):
INSIG1 ATF6 DDX11 ATG10 NFE2L2 DERL2 SRPRA CALR ATF3 IGFBP1 MYDGF KLHDC3 DCTN1 PPP2R5B PDIA6 ZBTB17 STUB1 WIPI1 YOD1 AMFR WFS1 TATDN2 SHC1 CTH KDELR3
SSR1 XBP1 PTPN1 ERO1A GSK3B AARS1 VCP EDEM1 SERP1 CCDC47 EIF2S1 ERN1 ASNS PPP1R15A CXXC1 MBTPS1 GFPT1 LMNA TBL2 CCND1 EXTL3 FKBP14 CXCL8 HSPA5 ARFGAP1
EIF2AK3 EIF2AK4 ADD1 PREB HYOU1 CASP12 TLN1 GOSR2 ACADVL INSIG2 IFNG ATP2A2 PDIA5 RNF121 CUL7 BHLHA15 TP53 DERL1 HDGF SCAP ATP6V0D1 MBTPS2 CREB3L3 DDIT3 SEC31A
SRPRB DNAJB11 TPP1 EIF2A DNAJB9 CREB3L4 YIF1A TSPYL2 CREB3L1 DNAJC3 ATF4 HERPUD1 PARP16 EIF2AK2 RNF175 STC2 HSP90B1 GSK3A DERL3 CREB3L2 SELENOS VAPB CTDSP2 CCL2 SYVN1
